# headache

Organism: Homo sapiens
Source: Harmonizome dataset HPO Gene-Disease Associations
Set type: phenotype
Association: gene-phenotype associations by mapping disease genes to disease phenotypes
Measurement: association by data aggregation

Cephalgia, or pain sensed in various parts of the head, not confined to the area of distribution of any nerve. (Human Phenotype Ontology, HP_0002315)

Genes (126):
ACVRL1, ADA2, ADRA2B, AIP, AMACR, AMER1, APP, ATP1A2, C4A, CACNA1A, CCM2, CLCN2, CNTN2, COL3A1, COL4A1, CTLA4, CYB5R3, DNAI1, EDNRA, ENG, EPOR, ERF, FGFR2, FGFR3, GATA1,
GATA2, GCDH, GDF2, HLA-B, HLA-DPB1, IL10, IL12B, IL12RB2, IL23R, JAK2, KCNA1, KCNQ2, KCNQ3, KIT, KRIT1, LPIN2, LRP5, MEFV, MLH1, MLX, MPL, MSH2, MSH6, MSX2, MT-CO1,
MT-CO2, MT-CO3, MT-CYB, MT-ND1, MT-ND2, MT-ND4, MT-ND5, MT-ND6, MT-TF, MT-TH, MT-TL1, MT-TQ, MT-TS1, MT-TS2, MT-TW, MVK, MYD88, NDP, NF2, NLRP12, NLRP3, NOD2, NOTCH2, NOTCH3, PDCD10,
PDGFB, PDGFRB, PEX11B, PGK1, PIGT, PMS2, POLG, PRRT2, PRTN3, PTEN, PTPN22, RASA1, RPL11, RPL15, RPL26, RPL35A, RPL5, RPS10, RPS17, RPS19, RPS24, RPS26, RPS29, RPS7, SCN1A,
SCN2A, SDHB, SDHC, SDHD, SH2B3, SLC1A3, SLC2A1, SLC6A19, SMAD4, SMARCB1, SOST, STAT4, STIM1, TET2, TGFB1, THPO, TLR4, TNF, TNFRSF1A, TNXB, TREX1, TTR, TWIST1, TWNK, VANGL1,
VHL

Link: http://compbio.charite.de/hpoweb/showterm?id=HP:0002315
